Phenotype: viable vegetative cell enlarged around nucleus
Species: Schizosaccharomyces pombe
Database: PomBase single-locus phenotype annotations
Description: A cell morphology phenotype observed in the vegetative growth phase of the life cycle in which a cell is viable and has a diameter larger than normal only near the middle of the cell, around the nucleus.
Identifier: FYPO:0004517
Synonyms: viable cell enlarged around nucleus during vegetative growth
Parent terms: is a viable vegetative cell with abnormal cell shape

Genes whose perturbation gives this phenotype (1):
- SPOM_SPAC20G4.09 (uncharacterized protein): SPAC20G4.09delta (deletion, microscopy) PMID:25552606
